Kinase: PRKG2 (protein kinase cGMP-dependent 2)
Species: Homo sapiens
Database: KEA3, PTMsigDB library
Content: substrates from PTMsigDB

Substrates (6):
CTH, ERBB2, LASP1, MET, NOS3, PTS
